Validated nuclear estrogen receptor beta network
Homo sapiens, Harmonizome dataset PID Pathways

Link: http://public.ndexbio.org/#/network/5fb983a4-6196-11e5-8ac5-06603eb7f303
Set type: pathway
Association: protein-pathway associations from curated pathways
Measurement: association by literature curation

Genes (15):
NR0B2 NCOA2 ZNF14 NCOA3 DDX54 SMARCA4 ESR2 UBA3 SMARCE1 SMARCB1 C3 UBE2M NEDD8 NR0B1 NCOA1
